Organism: Homo sapiens
Source: ChEA3, ARCHS4 co-expression library
Content: the 300 genes whose expression follows the factor's most closely across public RNA-seq samples

Co-expressed genes (300):
CNOT12, SERPINH1, LAMB2, PTK7, MYO1C, FKBP10, SLC12A4, TAGLN, NIBAN2, EPS8L2, NHSL3, BCAR1, DAG1, PTPRF, BCL9L, RRBP1, PLXNB2, AMOTL2, SYDE1, MYL9, HDLBP, NECTIN2, NDST1, RHBDF1, LAMC1,
FSTL1, GIPC1, GPC1, ACTN1, MXRA8, ABL1, COL5A1, CDC42EP1, LZTS2, PXDN, MFGE8, SLC39A7, ADGRA2, BMP1, PDLIM7, NFE2L1, CKAP4, CTNNA1, LAMB1, CDC42BPB, CAVIN1, CD151, LAMA5, EPHB4, COL1A1,
EXT1, LOXL1, EHD2, ACTN4, JUP, KIF1C, CHPF, COL4A2, COL6A2, SNX33, DVL3, TEAD2, SH3BP4, SMTN, MRC2, NACC1, DAB2IP, AJUBA, SACK1H, PARVA, TRAM2, COL6A1, LRP5, CDC42BPG, SH3PXD2A,
TEAD1, EFEMP2, MYOF, IRS1, DAPK3, SIX5, COL18A1, SERINC2, INPPL1, SH3GL1, DLG5, ARHGEF17, SCRIB, SLC2A4RG, PLOD1, NOTCH3, TPM2, RAD23B, TSPAN9, PLCB3, GANAB, GAS6, TPM4, NR2F6, EMILIN1,
CREB3L1, PACSIN3, ITGB5, ADCY6, LOXL2, CEP170B, CTNND1, GLIS2, ESRP2, AKT1S1, SCARF2, TRAF7, PTPRU, COL16A1, KDELR1, ERF, ARFGAP1, PKP3, DVL1, MAST2, TRIP10, SEMA3F, TBX3, OBSL1, P4HB,
VASN, PLXNA1, CALD1, SP6, ATN1, PALLD, MMP2, FN1, MGAT4B, NT5DC2, CUL7, BCAM, PDGFRB, AKT1, AGRN, FLNA, EIF4G1, ANKRD52, RARG, CD248, TMEM184B, KIRREL1, NID1, SHC1, ZNF512B,
PTPN21, LTBP2, STC2, ADAMTS7, LSR, SLC4A2, LASP1, SEC61A1, PLXNB1, CLIC4, EPS8L1, RAB11FIP5, QSOX1, CPZ, GNA11, VWA1, BAG6, SORBS3, INF2, CARM1, FBN1, NID2, B4GALT2, SSH3, SCAF1,
MARVELD1, FERMT2, SEPTIN10, SPINT1, FZD2, GPR107, ARHGAP23, FRMD6, ZC3H7B, TIMP2, NCOR2, PRKCSH, TPM1, CRIM1, NFATC4, MMP15, CASKIN2, MYH9, HDGF, KANK2, IGFBP4, CDH11, TRIP6, COL12A1, ADAMTS12,
CCN1, MICALL1, CNN1, BGN, FOXP4, PHLDA3, TRIM28, TNRC18, NHERF2, COL1A2, P3H3, CALU, RBBP8NL, EPHA2, WIZ, MMP14, PTPRK, FLNB, MOGS, MRGPRF, RAI14, OSMR, TINAGL1, MSX2, PRRC2A,
TMEM63B, PTPN23, FBLN2, PIK3R2, FBLIM1, PCOLCE, INTS1, DMPK, PTPA, MEGF6, CAPNS1, GPX8, LMNB2, TMEM214, RHOC, PPP1R13L, ITGB1, ARHGEF16, JPT2, PYCR1, SELENON, AMOTL1, PIEZO1, NXN, CD276,
LIMA1, HEG1, MAP4, EPAS1, LRRC59, ELOCP4, IGHD1-1, IGHD1-14, IGHD1-20, IGHD1-26, IGHD1-7, IGHD1OR15-1A, IGHD1OR15-1B, IGHD2-21, IGHD4-11, IGHD4-17, IGHD4-23, IGHD4-4, IGHD4OR15-4A, IGHD4OR15-4B, IGHD5-12, IGHD5-18, IGHD5-24, IGHD5-5, IGHD5OR15-5A,
IGHD5OR15-5B, IGHD6-13, IGHD6-19, IGHD6-25, IGHD6-6, IGHD7-27, IGHVIII-22-2, TRBD1, TRDD1, TRDD2, TRDD3, NMTRS-TGA3-1, TRIM60P10Y, CAPN1, IGHD3OR15-3A, IGHD3OR15-3B, EVC, TSPY21P, CRYBG2, ELOCP13, SLC1A5, BOK, GPR176, MAFK, YWHAEP2

Transcription factor: TEAD3 (TEA domain transcription factor 3)
